cytoplasmic ribonucleoprotein granule (GO:0036464)
Caenorhabditis elegans, WormEnrichr library GO Cellular Component AutoRIF

Set type: genes linked to the term through PubMed papers that mention both

Genes (33):
ain-1, alg-1, car-1, ceh-18, cgh-1, che-1, cog-1, dcap-1, ergo-1, F15E6.3, gld-1, gld-3, glh-1, glh-4, hbl-1, ifet-1, kgb-1, let-60, let-711, mes-1, mex-3, nhl-2, patr-1, pgl-1, pgl-3,
puf-5, puf-7, rde-1, rde-12, sir-2.4, tiar-1, wago-1, wago-4
